Smooth muscle cell, Choroid
Mus musculus, CellMarker 2.0

Cell Ontology: CL:0000192
Papers: Single-Cell RNA Sequencing Maps Endothelial Metabolic Plasticity in Pathological Angiogenesis. Cell metabolism 2020 (PMID 32268117)
Tissue: Choroid
Condition: normal

Marker genes (1):
- Acta2 (actin alpha 2, smooth muscle, aorta): experiment (PMID 32268117)
